neurodevelopmental disorder with hypotonia, seizures, and absent language
Homo sapiens, GenCC gene-disease validity submissions

Identifier: MONDO:0014995

Genes (1):
- HECW2 (HECT, C2 and WW domain containing E3 ubiquitin protein ligase 2): strong (autosomal dominant, Illumina) PMID:24163370 PMID:25613900; strong (autosomal dominant, Labcorp Genetics (formerly Invitae)) PMID:27389779 PMID:28135719; definitive (autosomal dominant, G2P) PMID:27334371 PMID:27389779; limited (autosomal recessive, G2P) PMID:35487419 PMID:35753050; 3 more
